Organism: Homo sapiens
Source: miEAA, GO Annotations indirect mature

microRNAs (52):
- hsa-miR-1252-5p
- hsa-miR-128-3p
- hsa-miR-1295b-3p
- hsa-miR-144-3p
- hsa-miR-192-5p
- hsa-miR-193b-3p
- hsa-miR-215-5p
- hsa-miR-216a-3p
- hsa-miR-216b-5p
- hsa-miR-224-5p
- hsa-miR-3125
- hsa-miR-3173-3p
- hsa-miR-3185
- hsa-miR-329-3p
- hsa-miR-329-5p
- hsa-miR-3617-3p
- hsa-miR-362-3p
- hsa-miR-3622a-5p
- hsa-miR-3664-5p
- hsa-miR-3681-3p
- hsa-miR-3916
- hsa-miR-3928-3p
- hsa-miR-4310
- hsa-miR-4311
- hsa-miR-4423-3p
- hsa-miR-4464
- hsa-miR-4476
- hsa-miR-4533
- hsa-miR-4709-3p
- hsa-miR-4717-3p
- hsa-miR-4748
- hsa-miR-5003-3p
- hsa-miR-500b-3p
- hsa-miR-5089-5p
- hsa-miR-513c-5p
- hsa-miR-514b-5p
- hsa-miR-5197-3p
- hsa-miR-5582-5p
- hsa-miR-592
- hsa-miR-597-5p
- hsa-miR-6077
- hsa-miR-619-5p
- hsa-miR-6506-5p
- hsa-miR-6859-5p
- hsa-miR-6876-5p
- hsa-miR-6891-5p
- hsa-miR-6894-5p
- hsa-miR-7154-3p
- hsa-miR-7157-5p
- hsa-miR-765
- hsa-miR-766-5p
- hsa-miR-7847-3p

microRNA set: forked DNA-dependent helicase activity (GO:0061749)
